Organism: Mus musculus
Source: Enrichr library miRTarBase 2017
Set type: experimentally supported targets of a microRNA
Resource: http://mirtarbase.mbc.nctu.edu.tw/

Genes (69):
Svopl, Rasl12, Hnrnpab, Smco1, Ccdc127, Abce1, Birc5, Pfas, Nploc4, Stxbp5l, Strbp, Rfxank, Evi2b, Tasor, Nfatc4, Airim, TNFRSF10A, Gipc1, H2bc9, Epb42, Abcc9, Dynll1, Dll3, Slc25a51, Lrrc58,
Gngt1, Tspan31, Man2a2, Rbms2, Slc3a2, Irgm1, Nmrk2, Nup133, Ca5b, Fut4, Med18, Rab11b, Fam219b, Cyb5d2, Ostf1, C5ar2, Polr1b, Tox4, KIAA1551, Aco1, Ttn, Ciao2a, Eif2b1, Efr3b, Mmachc,
Knop1, Cnnm3, Gfap, Slc28a3, Pctp, Nop16, Mzt1, Ift56, Pde4c, Spib, Gpr157, Git2, Magt1, Ppargc1a, Plin3, Senp5, Ttc23, Mrgprx2, Mapre1

Set: mmu-miR-363-5p
